GO term: ribosome-associated ubiquitin-dependent protein catabolic process
Species: Macaca mulatta
Database: Gene Ontology annotations
Description: The chemical reactions and pathways resulting in the breakdown of a protein or peptide encoded by an aberrant message and associated with a stalled ribosome. Degradation is initiated by the covalent attachment of a ubiquitin group, or multiple ubiquitin groups, to the ribosome-associated protein.
Identifier: GO:1990116
Synonyms: ribosome-associated ubiquitin-dependent protein breakdown; ribosome-associated ubiquitin-dependent protein catabolism; ribosome-associated ubiquitin-dependent protein degradation
Parent terms: is a proteasome-mediated ubiquitin-dependent protein catabolic process
Child terms with annotated genes: CAT tailing (1)
Aspect: biological process
Evidence codes: IBA biological aspect of ancestor; IEA electronic annotation

Genes annotated directly: involved in, IEA (4):
RIOK3, ASCC3, ZNF574, ASCC2

Genes annotated directly: involved in, IBA; IEA (4):
LTN1, NEMF, RNF10, TRIP4
